Organism: Homo sapiens
Source: Enrichr library Cancer Cell Line Encyclopedia
Set type: genes highly expressed in a cancer cell line relative to other lines
Resource: https://portals.broadinstitute.org/ccle/home

Genes (127):
ACP4 ADCY10 ADH7 ADIG ADIPOR1 ADRA2C AKR1E2 ANKRD60 B3GAT1-DT C14orf180 C7orf33 C9orf50 CACNG8 CALML3 CCL27 CCSER1 CDX4 CERS3 CHCT1 CLDN8 COMMD2 COMMD9 CTRB2 CYP4F11 DAPL1
DIRAS2 DLX4 DMRT3 DSPP ENPP7 ESRG EXOC3-AS1 FAM170B FAM238C FAT2 FETUB FOLH1 FZD10-AS1 GALNT9 GARIN4 GATA5 GBP6 GCLC GPR37L1 HRG HSPB3 JAKMIP3 KRT13 KRT14 KRT5
KRTAP10-11 LDHC LILRA4 LILRB3 LILRB5 LINC00470 LOC100133461 LOC100505659 LOC100505983 LOC100506418 LOC100506553 LOC100506769 LOC100506790 LOC100506935 LOC100507077 LOC100507086 LOC100507164 LOC100507240 LOC100507419 LOC127841 LOC149134 LOC221122 LOC283688 LOC340107 LOC400643
LRTM2 LYLDT1 MAGEA11 MAGI1-IT1 MKRN7P MPPED2 MYADML2 NAT10 NCBP2 NMUR1 NRG1 NTRK2 NXF5 PANX3 PATE1 PDHX PGLYRP1 POU3F4 PRB1 PRB3 PTHLH RAG1 RNF168 RTEL1-TNFRSF6B SCNN1A
SERPINB13 SESN3 SFRP5 SLC30A3 SLC47A2 SNORD8 SOSTDC1 SPAG8 SPATA25 SRY TAC4 TBCCD1 TMEM52B TP53AIP1 TP63 TPRG1 TRAF6 TREML3P TRIM44 TRIM7 TTBK2 TTC23L WDR38 WFDC10A WWTR1-AS1
XGY2 XTBD1

Gene list: HCC95 LUNG
